HIGD2A
Homo sapiens, miEAA, miRTarBase mature

microRNAs (17):
- hsa-miR-1249-5p
- hsa-miR-181a-5p
- hsa-miR-181b-5p
- hsa-miR-181c-5p
- hsa-miR-181d-5p
- hsa-miR-1909-3p
- hsa-miR-3175
- hsa-miR-3688-5p
- hsa-miR-4503
- hsa-miR-576-3p
- hsa-miR-6510-5p
- hsa-miR-6515-5p
- hsa-miR-6722-3p
- hsa-miR-6792-5p
- hsa-miR-6797-5p
- hsa-miR-7847-3p
- hsa-miR-891a-3p
